urticaria
Rattus norvegicus, Alliance of Genome Resources disease annotations

A skin disease characterized by skin rash notable for pale red, raised and itchy bumps, located in the upper dermis.

Identifier: DOID:1555
Synonyms: Hives; urticarias
Parent terms: is a Immediate Hypersensitivity; is a vascular skin disease
Child terms with annotated genes: Muckle-Wells syndrome (2); physical urticaria (1); familial cold autoinflammatory syndrome (4); familial cold autoinflammatory syndrome 3 (1); Melkersson-Rosenthal syndrome (1)
Evidence codes: IEA electronic annotation

Associated genes (17):
- Adrb2 (adrenoceptor beta 2): implicated via orthology, IEA based on ADRB2 (Hsa)
- Bdnf (brain-derived neurotrophic factor): marker via orthology, IEA based on BDNF (Hsa)
- Ccr2 (C-C motif chemokine receptor 2): implicated via orthology, IEA based on CCR2 (Hsa)
- Ccr3 (C-C motif chemokine receptor 3): marker via orthology, IEA based on CCR3 (Hsa)
- Ccr5 (C-C motif chemokine receptor 5): implicated via orthology, IEA based on CCR5 (Hsa)
- Crp (C-reactive protein): marker via orthology, IEA based on CRP (Hsa)
- F2 (coagulation factor II, thrombin): marker via orthology, IEA based on F2 (Hsa)
- Gstm1 (glutathione S-transferase mu 1): implicated via orthology, IEA based on GSTM1 (Hsa)
- Gstm2 (glutathione S-transferase mu 2): implicated via orthology, IEA based on GSTM1 (Hsa)
- Il18 (interleukin 18): marker via orthology, IEA based on IL18 (Hsa)
- Ltc4s (leukotriene C4 synthase): implicated via orthology, IEA based on LTC4S (Hsa)
- Ngfr (nerve growth factor receptor): marker via orthology, IEA based on NGFR (Hsa)
- Nlrp3 (NLR family, pyrin domain containing 3): implicated via orthology, IEA based on NLRP3 (Hsa)
- Ptpn22 (protein tyrosine phosphatase, non-receptor type 22): implicated via orthology, IEA based on PTPN22 (Hsa)
- RT1-Db1 (RT1 class II, locus Db1): implicated via orthology, IEA based on HLA-DRB1 (Hsa)
- RT1-Db2 (RT1 class II, locus Db2): implicated via orthology, IEA based on HLA-DRB1 (Hsa)
- Sod2 (superoxide dismutase 2): marker via orthology, IEA based on SOD2 (Hsa)

Further genes annotated to more specific terms (6):
Il1rn, Nlrc4, Adgre5, RT1-CE16, Plcg2, Nlrp12
